# PD011433

Organism: Homo sapiens
Source: Probes & Drugs

Targets (11):
- TOP2A (DNA topoisomerase II alpha): biochemical pActivity 4.07
- CYP3A4 (cytochrome P450 family 3 subfamily A member 4): biochemical pActivity 5.6
- HSD17B10 (hydroxysteroid 17-beta dehydrogenase 10): biochemical pActivity 5.3
- HIF1A (hypoxia inducible factor 1 subunit alpha): biochemical pActivity 7.0
- HPGD (15-hydroxyprostaglandin dehydrogenase): biochemical pActivity 5.4
- CYP1A2 (cytochrome P450 family 1 subfamily A member 2): biochemical pActivity 5.5
- CYP2C9 (cytochrome P450 family 2 subfamily C member 9): biochemical pActivity 5.4
- CYP2D6 (cytochrome P450 family 2 subfamily D member 6 (gene/pseudogene)): biochemical pActivity 5.4
- CYP2C19 (cytochrome P450 family 2 subfamily C member 19): biochemical pActivity 6.2
- NUDT1 (nudix hydrolase 1): biochemical pActivity 6.77
- ALDH1A1 (aldehyde dehydrogenase 1 family member A1): biochemical pActivity 5.35
